steroid sulfotransferase activity
Rattus norvegicus, Gene Ontology annotations

Catalysis of the reaction: 3'-phosphoadenosine 5'-phosphosulfate + a phenolic steroid = adenosine 3',5'-bisphosphate + steroid O-sulfate.

Identifier: GO:0050294
Synonyms: steroid sulphotransferase activity
Parent terms: is a sulfotransferase activity
Aspect: molecular function
Evidence codes: IEA electronic annotation; ISO sequence orthology; ISS sequence or structural similarity

Genes annotated directly (4):
- Sult1a1 (sulfotransferase family 1A member 1): enables, IEA; ISO
- Sult1e1 (sulfotransferase family 1E member 1): enables, ISS; IEA; ISO
- Sult2a1 (sulfotransferase family 2A member 1): enables, ISS; ISO
- Sult2b1 (sulfotransferase family 2B member 1): enables, IEA; ISO
